Relations of Homo sapiens CYP2E1 in MSigDB transcription factor motif sets, through Pathway Commons

CYP2E1 has its expression controlled by HNF1A; LEF1; MEF2A; PITX2; TCF4.